Organism: Dictyostelium discoideum
Source: Gene Ontology annotations
Aspect: biological process
Evidence codes: IBA biological aspect of ancestor; IEA electronic annotation

Genes annotated directly (3):
- DDB_G0276783 (hypothetical protein): involved in, IBA
- DDB_G0291310 (hypothetical protein): involved in, IBA
- DDB_G0293614 (hypothetical protein): involved in, IEA

Further genes annotated to more specific terms (2):
DDB_G0271832 exosc10

GO term: CUT catabolic process
The chemical reactions and pathways resulting in the breakdown of cryptic unstable transcripts (CUTs).
Identifier: GO:0071034
Synonyms: cryptic unstable transcript catabolic process
Parent terms: is a RNA catabolic process
Child terms with annotated genes: nuclear polyadenylation-dependent CUT catabolic process (2)
